# MP_DECREASED_CD4_POSITIVE_NK_T_CELL_NUMBER

Organism: Mus musculus
Source: MSigDB 2026.2.Mm, Mammalian Phenotype Ontology

reduction in the number of CD4-positive NK T cells

Members (15):
Arhgef1, Ppp3cb, Xrcc5, Sik3, Cd38, Tmem150b, Fnip1, Prss54, Fyn, Pdia6, Ubd, Clpp, Cog6, Gpr83, Gmds

Exact source: MP:0013519
